maintenance of animal organ identity (GO:0048496)
Homo sapiens, miEAA, GO Annotations indirect mature

microRNAs (56):
- hsa-miR-6878-3p
- hsa-miR-3927-3p
- hsa-miR-221-5p
- hsa-miR-6831-5p
- hsa-miR-3123
- hsa-miR-6724-5p
- hsa-miR-3925-5p
- hsa-miR-296-3p
- hsa-miR-3663-5p
- hsa-miR-24-3p
- hsa-miR-4757-5p
- hsa-miR-4781-3p
- hsa-miR-6832-5p
- hsa-miR-186-5p
- hsa-miR-4701-5p
- hsa-miR-6508-3p
- hsa-miR-335-5p
- hsa-miR-30a-5p
- hsa-miR-30e-5p
- hsa-miR-10a-5p
- hsa-miR-519e-5p
- hsa-miR-6848-3p
- hsa-miR-588
- hsa-miR-30d-5p
- hsa-miR-34a-5p
- hsa-miR-30b-5p
- hsa-miR-98-5p
- hsa-miR-3121-5p
- hsa-miR-8073
- hsa-miR-4726-5p
- hsa-miR-4755-3p
- hsa-miR-192-5p
- hsa-miR-215-5p
- hsa-miR-4435
- hsa-miR-3922-3p
- hsa-miR-6131
- hsa-miR-548s
- hsa-miR-6773-5p
- hsa-miR-5695
- hsa-miR-514a-3p
- hsa-miR-6843-3p
- hsa-miR-4640-5p
- hsa-miR-3124-3p
- hsa-miR-515-5p
- hsa-miR-744-5p
- hsa-miR-30c-5p
- hsa-miR-4451
- hsa-miR-6757-3p
- hsa-miR-514b-3p
- hsa-miR-6744-3p
- hsa-miR-3117-5p
- hsa-miR-3176
- hsa-miR-222-3p
- hsa-miR-519d-5p
- hsa-miR-3187-3p
- hsa-miR-124-3p
